# camera-type eye development

Organism: Homo sapiens
Source: Harmonizome dataset GO Biological Process Annotations
Set type: biological process
Association: gene-biological process associations from curated gene annotations
Measurement: association by literature curation

The process whose specific outcome is the progression of the camera-type eye over time, from its formation to the mature structure. The camera-type eye is an organ of sight that receives light through an aperture and focuses it through a lens, projecting it on a photoreceptor field. (Gene Ontology, GO_0043010)

Genes (53):
- ALDH1A2 (aldehyde dehydrogenase 1 family member A2)
- ARHGAP35 (Rho GTPase activating protein 35)
- B9D1 (B9 domain containing 1)
- BCL11B (BCL11 transcription factor B)
- CDKN1C (cyclin dependent kinase inhibitor 1C)
- CRYBA4 (crystallin beta A4)
- CRYBB2 (crystallin beta B2)
- CRYGC (crystallin gamma C)
- CYP1A1 (cytochrome P450 family 1 subfamily A member 1)
- FGF10 (fibroblast growth factor 10)
- FKBP8 (FKBP prolyl isomerase 8)
- FOXC1 (forkhead box C1)
- FOXC2 (forkhead box C2)
- FOXE3 (forkhead box E3)
- FOXP2 (forkhead box P2)
- FZD5 (frizzled class receptor 5)
- GAS1 (growth arrest specific 1)
- GPD2 (glycerol-3-phosphate dehydrogenase 2)
- GRHL2 (grainyhead like transcription factor 2)
- HES5 (hes family bHLH transcription factor 5)
- HSF4 (heat shock transcription factor 4)
- IFT54 (intraflagellar transport 54)
- KLF4 (KLF transcription factor 4)
- MAB21L1 (mab-21 like 1)
- MAB21L2 (mab-21 like 2)
- MITF (melanocyte inducing transcription factor)
- MTERF4 (mitochondrial transcription termination factor 4)
- MYF5 (myogenic factor 5)
- NES (nestin)
- PAX2 (paired box 2)
- PITX2 (paired like homeodomain 2)
- PKNOX1 (PBX/knotted 1 homeobox 1)
- PPP1R13L (protein phosphatase 1 regulatory subunit 13 like)
- PRSS56 (serine protease 56)
- RAB3GAP1 (RAB3 GTPase activating protein catalytic subunit 1)
- RARA (retinoic acid receptor alpha)
- RARG (retinoic acid receptor gamma)
- RAX (retina and anterior neural fold homeobox)
- RCN1 (reticulocalbin 1)
- RDH10 (retinol dehydrogenase 10)
- RPGRIP1L (RPGRIP1 like)
- RXRA (retinoid X receptor alpha)
- SHH (sonic hedgehog signaling molecule)
- SHROOM2 (shroom family member 2)
- SKI (SKI proto-oncogene)
- SLC25A25 (solute carrier family 25 member 25)
- TULP3 (TUB like protein 3)
- TWSG1 (twisted gastrulation BMP signaling modulator 1)
- VAX1 (ventral anterior homeobox 1)
- VEGFA (vascular endothelial growth factor A)
- WDPCP (WD repeat containing planar cell polarity effector)
- WDR19 (WD repeat domain 19)
- WT1 (WT1 transcription factor)

Link: http://amigo.geneontology.org/amigo/term/GO:0043010
